# CEBPA (CCAAT enhancer binding protein alpha)

Organism: Homo sapiens
Source: ChEA3 tissue library, retina
Content: genes co-expressed with the factor in samples of this tissue

Co-expressed genes (300):
ILRUN, RNF149, PDXDC1, OSBP, LITAF, ADM, TRPS1, CD55, MAP3K10, SP5, ATF3, SRXN1, MCAM, MAFA, CEBPG, PIK3CB, MAJIN, ERO1B, BIK, ANKRD40, ETF1, YBX2, ZDHHC3, FGF21, ZBTB7B,
SIX2, HECA, RBP7, SEC23B, IL5, OCRL, OVOL2, PIK3C2A, SEL1L, ARFGEF3, OSGIN2, TMEM248, ZNF213, BARX1, ARF1, NET1, PSMD11, CTH, DOLPP1, ISM2, AC079781.5, PSG2, CHAC1, PTP4A2, SLC7A1,
DNAJA2, SIRPA, HLA-A, NFATC2, YPEL5, STAU1, CCDC47, NOMO3, MKX, C19orf38, P2RY2, NOMO1, CBX4, MIEF1, ZBTB21, MSX1, FAM117A, NOP9, MCOLN1, SLC39A14, OTUD1, RAPGEF1, GNA13, GATAD2A, GRID2IP,
MRAS, UBQLN1, PRR18, DUX4L19, LONP1, CANX, NAA30, NFKBIB, UBE3C, ACBD3, SLC39A8, LARP1, SESN2, TTLL8, KCNK13, PKN1, RP5-862P8.2, RUBCN, CDYL, HLA-B, ADM2, EPRS1, KRTAP5-1, MAP3K9, GOLGA4,
RNF114, GATA5, UBE2O, PHOSPHO1, SLC31A1, ARHGEF2, BRD4, CCSER2, ISCU, CYP51A1, DUX4L16, HSPB8, DUX4L18, CLTC, ARRDC4, IFNLR1, CD2AP, RP3-336K20__B.2, ZZEF1, STK40, FBXO33, SLMAP, RNF10, WASL, CDR2L,
UPF1, DNAJB1, DLEC1P1, BEGAIN, YOD1, RRP7A, LONRF3, ATP1A1, TPST1, UBE4A, KLHDC7B, RHOXF1P1, PREB, DRD5P1, CRACDL, IFRD1, GCH1, CNOT6LP1, PCDH1, C1QL4, APPBP2, ATXN1L, ARFGEF2, SMG5, RP11-244K5.6,
CRLF1, ERICH2, TESC, CHCHD4, PROSER2, PKNOX2, ELOVL5, GARS1, CHMP2B, MED26, MIR1199, ARK2N, EPOR, TRAPPC10, WHRN, HSPA9, SBF1, B3GNT3, DERL3, SEMA4D, ZBTB32, MAP2K1, RP11-1281K21.9, SPATA2, HMX3,
BCAS2, NFATC1, OTUD7B, RAB5B, RP11-400G3.5, AC255361.1, PAQR5, UBQLN4P1, DCAF10, DAZAP1, MYZAP, PGAM5P1, HUWE1, PLAGL2, OR2AO1P, CERT1, ZNF296, ABHD3, NUP98, ZNF280B, ASNS, RHOQ, CCDC117, DNAJB2, NOMO2,
ARAP2, GRPEL2, ATP1B3, IRS2, RNF168, NFE2L1, PSMD3, HDLBP, TADA2B, TAX1BP1, HAGH, RPN2, KRT18P41, NGEF, C1orf115, OGFOD1, GFOD1, HEATR5A, EMC6, LIG4, MRGPRX2, ME1, AKAP17A, CSNK2A1, NRDC,
ZNF768, SACK1H, MAP3K2, RNF225, B3GNT2, CMTM4, ATP4A, SDE2, SVIP, SLC35F6, ACSL1, SLC27A2, SC5D, TBXT, ANKRD27, SPTY2D1, ALKBH5, SEC16A, DUX4L26, TESK1, NARS1, SAMD4A, HERPUD1, IRGC, SERTAD2,
CHMP1B, RXFP3, RP11-1292F20.1, NBL1, SARS1, GTSF1L, PDHX, DUSP23, PGBP, RFK, EIF5, SYPL2, PPP6R1, EBP, CNBP, LRIF1, GTF3C1, RPS26P5, MESD, SGPP1, RRAGC, JOSD1, PIM3, AARS1, FBXO8,
GFPT1, XBP1, DNAJC3, KRTAP5-2, RRAGD, SLC41A2, CTD-2537I9.19, STX12, HSPA1A, DOCK6, PDZD8, ACP4, ATP11B, MBTPS1, EPOP, DDX43, UPRT, SHQ1, RHEB, FA2H, P4HB, KCTD13, SLC1A4, RAB8A, FOSL2
